Disease: autosomal recessive intellectual developmental disorder 34
Species: Mus musculus
Database: Alliance of Genome Resources disease annotations
Description: An autosomal recessive intellectual developmental disorder that has material basis in homozygous or compound heterozygous mutation in the CRADD gene on chromosome 12q22.
Identifier: DOID:0081200
Synonyms: autosomal recessive intellectual developmental disorder 34 with variant lissencephaly; autosomal recessive mental retardation 34 with variant lissencephaly; CRADD-RELATED CONDITION; INTELLECTUAL DISABILITY, AUTOSOMAL RECESSIVE 34; MRT34
Parent terms: is a lissencephaly; is a autosomal recessive intellectual developmental disorder
Evidence codes: IEA electronic annotation

Associated genes (1):
- Cradd (CASP2 and RIPK1 domain containing adaptor with death domain): implicated via orthology, IEA based on CRADD (Hsa)
